# superficial stratum of DTTh

Organism: Mus musculus
Source: Enrichr library Allen Brain Atlas
Set type: genes expressed above or below the brain average in a brain structure
Resource: http://www.brain-map.org/

Up-regulated or higher (301):
Slc44a5, Kcnc2, Tmem108, Lemd2, Setd7, Glrx2, Socs6, Tcf7l2, Siral2, Il1r1, Tab1, Dcakd, Il13ra2, Gjc1, Arhgap39, Ppfia2, Mgat4a, Apol6, Slc39a6, Abhd13, Flnb, Wfdc2, Tmem8b, Shisa6, Tnnt1,
Eml3, Atxn7l1, Rnf114, Irf8, Golga2, Ankrd34c, Irag1, Or6n1, Tspan33, Epha7, Nectin3, Mmd2, Foxk1, Arsj, Secisbp2l, Rasl11a, Nek1, Cttn, Tbc1d22b, Qtrt1, Trim65, Rab7, Kcnj13, Pkp2, Unc5c,
Inpp4b, Palld, Sash1, St3gal4, Tceal7, Mfap3, Lrrtm4, Gpr155, Stxbp4, Cpne4, Mllt3, Grin2d, Crtc1, Dgki, Tardbp, Katna1, Htr4, Adamts15, Atrx, Sh3bp5, Cpsf6, Nudt13, Otx2, Epha3, Slc4a7,
Dcc, Pdzd11, Cpa3, Acsl3, Prkch, ZNF189, Gabra4, Lef1, Osbpl5, Egfl7, KIAA0247, Borcs5, Orai2, Sptlc2, Ndc80, Or2ag1, Clmn, Clstn2, Cwh43, St6galnac2, Inpp5a, Slc36a2, Dsp, Trit1, Tprg1,
Ezh1, Rabgap1l, Sema6a, Tomm34, Ccbe1, Klhl2, Chrnb2, Zan, Ehd1, Tnfaip8l3, Zfp804a, Heg1, Akap13, Zfp507, F2r, Tdo2, Lrrn2, Ngf, Plk5, Arl6ip1, Fnip2, Wdr54, Kctd6, Tent4b, Rpusd3,
Cacna1c, Tlcd4, Tyk2, Tspan14, Arhgef26, Zfp706, Fat4, Tafa4, Gale, St7, Or52b4, Nup37, Chst2, Zfp277, Zmynd8, Plekhg1, Nr4a3, Ramp3, LHFP, Tab2, Ppp2r5d, Snta1, Kpna3, Ntng1, Gatad2b,
Kif26b, Samd5, Sctr, Iyd, Ttc13, Slc50a1, Ern2, Robo1, Sipa1l3, Nt5dc3, Tnfrsf25, Shisal1, Wac, Avpi1, Extl3, Ak4, Raver2, Lpl, Kdm4c, Kctd21, Cyb5r4, Nsun7, Npy2r, Smarcc2, Gss,
Rspo1, Camk1d, Grm1, Mindy3, CYP2C9, Cyp7b1, Rgs16, Nup35, Myo5c, SLC35E2B, Adamts19, Fyn, Ero1b, Tmem38a, Tada1, Tnrc6c, Lats2, Cnnm2, Gtsf1, Trpv4, Adarb2, Tiam1, Tmem131, Fmn1, Brpf1,
Ogfrl1, Gbe1, Flad1, Crlf1, Smoc2, Rev1, Mettl8, Mylk3, Tpst1, Gpr12, Drd3, Or9q1, Cdh24, Sh3d19, Cys1, Top1, Dock10, Zfp609, Pakap, Zmat4, Cd109, Napa, Ptov1, Pip5k1a, Rab37,
Bok, Foxn2, Rph3a, Rora, Fem1c, Adgra1, Ranbp6, St6galnac3, Vangl1, Cnksr2, Amotl1, Cdkn1b, Prox1, Klhl22, Arhgef25, KIAA2022, Kmt5a, Pde7b, Prkcd, Tdrd5, Kbtbd2, Kitl, Fam110b, Arpc5, Ptpn3,
Fryl, Hdac1, Cdh9, Cdc26, Trhde, Adora1, Trp73, Dhx33, Syt9, Krt18, Chml, Tsc2, Dpf3, C9ORF142, Or14j1, Fgfr4, Ddah1, C1ql2, Ift46, Lct, Crispld1, Adarb1, Vps13c, Lrtm2, Slc11a1,
Mrps18c, Slitrk6, Ptpn4, Mtmr12, Ccdc85a, Mphosph10, Rnf182, Trps1, Tnc, Cadm2, Gpr68, Galnt17, Sephs2, Vipr2, Iqcj, Ippk, C19ORF52, Nup153, Sema5a, Gpc1, Prkg2, Cnksr3, Stag2, Sh3gl1, Ciita,
Clvs2

Down-regulated or lower (300):
Calcb, Peg10, C10ORF71, KIAA0895, Hlcs, Crhr1, Art3, Kcnk13, Kcnh7, Sh2d1b1, Mapk12, Sesn3, Smad5, FAM205A, Nme5, Lmo2, Ppid, Abhd11, Rnf138, Klf1, Cartpt, Cnr1, Aplf, Cdh18, Gad1,
Tlx2, Hoxa4, Zswim3, Cacna2d2, Brca1, Syce1, Asnsd1, Radil, Slc38a4, Itga2b, Myot, Hes7, Mafk, Th, Etaa1, Art5, Tacr3, Pax9, Frg1, Rest, Ecel1, Pla2g4a, Frs3, Trim66, Plxna3,
Rhbdf1, Arnt2, Ptchd1, Lman1l, Cdk2ap1, Cdkn1a, Hap1, Ddc, Tnfsf13, Rcn1, Tulp4, Rida, Wsb1, Cd180, Ankfn1, Hpcal1, Grb7, Mc4r, Rgs10, Igf1, Igfbp6, Utrn, LGALS9B, Hsf4, Grid2,
NAT6, Tgfb1, Adss1, Lctl, Abcc9, Tmem117, Plcb3, Tpbg, C4ORF33, Itga10, Ifit1, Rec8, Lyzl4, Camsap3, Hsd17b2, Pcdh7, Grm8, Bcl10, Kcnt1, Gucy1a1, Tgfb1i1, Pcdh18, Sv2c, Ctf1, Ahsg,
Ncapg, Slc32a1, Cblc, Syt2, Efhd1, Polh, Cmtm7, Htr2a, Capza3, Map2k3, Otp, Cass4, Avil, Gc, Omg, Slc22a12, Sema3a, Fosl1, Adamts5, Galr1, Grin3a, Slbp, Garin5a, Aldh1a3, Impa2,
Kazn, S100a10, Sytl5, Pla2g6, Slc7a5, Gal, Bpi, Lair1, Myc, Esyt3, Minar1, Asl, Ctss, Arhgap26, Kcnmb1, Lyzl6, Klhl25, Ddit4l, Zfp503, Pcsk9, Adgrl2, Cln3, Brd8, Gng11, Cmtm4,
Aqp2, Adcy7, Prkacb, Golga7b, Syt4, Cdc6, Vat1l, Sdc2, Ssbp2, Plin2, Bex3, Pcdh11x, Rax, Lmbr1l, Lhx5, Sorcs1, Mest, Cpt1a, Ghrl, Oat, Gkap1, Kcnv2, P2ry10, Ngb, Slc47a1,
Trhr, Aldh9a1, Birc5, Polr2m, Dlx1, Ppp2r2b, Arhgdig, Gpx3, Lsm12, Serpini1, Ctnna3, Mnx1, C14ORF180, Glra2, Aldh1l2, Tnk1, Gabrq, Gpx5, Htr1b, Gmds, Ldoc1, Ankrd34b, Dusp10, Gabrg1, Rpap1,
Adam33, C19ORF60, Vegfb, Col24a1, Hlx, Pou2af3, Cyp7a1, Hoxc6, Slc10a4, Cdh7, Stard3nl, Tshz2, Pcsk1n, Prg3, Gpr85, Podxl2, Slc25a43, Asb4, Otof, Pctp, Pax7, Mab21l1, Penk, Grip2, Pcsk1,
Cnr2, Dtx1, Iqcf1, Nova1, Cdh13, Foxb1, Cd274, Insl5, Tmem91, Slc6a3, Prph2, Riok1, Glra3, Sync, Gng4, Hrh1, Sox5, Gabra3, Scamp3, Col11a1, Kcnc4, Mlc1, P2ry14, Galntl6, Mthfd2,
Grp, Cldn9, Parm1, Negr1, Sigmar1, Spp1, Grtp1, Rtl5, Fhl1, Mid1, Amy2b, Isg15, Zdbf2, Dlk1, Slc26a8, Arhgef15, Yars2, Ido1, Scg2, Fxyd6, Kcnip1, Shh, F2rl2, Rgs17, Crh,
Nynrin, Reln, Erap1, Slc35b2, Prss50, Insyn2a, Dner, Gpr101, Col9a1, Edem1, Ccdc83, Gpc5, Hspa13, Rftn1, Mmp9, Rhoq, Washc1, PIH1D3, Tmed4, Whrn, Col6a1, Msto1, Nts, Lmx1b, Atp2b4
